Organism: Mus musculus (genes given as human orthologs)
Source: Harmonizome dataset MPO Gene-Phenotype Associations
Set type: phenotype
Association: gene-phenotype associations from phenotyping studies of knockout mice
Measurement: association by various assays depending on phenotype

Genes (16):
CLCN7 CSF1 CSF1R FOS MITF NKX2-3 OSTM1 PAX9 PTHLH SLC4A2 SPI1 SRC TCIRG1 TNFRSF11A TNFSF11 TRAF6

Gene set: failure of tooth eruption
inability of the teeth to grow into the oral cavity (Mammalian Phenotype Ontology, MP_0000121)
Link: http://www.informatics.jax.org/searches/Phat.cgi?id=MP:0000121
